long QT syndrome 12
Danio rerio, Alliance of Genome Resources disease annotations

A long QT syndrome that has material basis in dominant inheritance of mutation in the SNTA1 gene on chromosome 20q11.21.

Identifier: DOID:0110653
Synonyms: LQT12; SNTA1-RELATED CONDITION
Parent terms: is a autosomal dominant disease; is a long QT syndrome
Evidence codes: IEA electronic annotation

Associated genes (1):
- snta1 (syntrophin, alpha 1): implicated via orthology, IEA based on SNTA1 (Hsa)
